Organism: Homo sapiens
Source: Harmonizome dataset HuGE Navigator Gene-Phenotype Associations
Set type: phenotype
Association: gene-phenotype associations by automated GWAS curation
Measurement: genetic association by text-mining

Genes (19):
PTEN GSTM1 POLG MTO1 VARS2 MTIF3 SLC25A12 MT-TL1 ACADM MT-TK TYMP PTPN11 OGG1 MT-ND6 TRL-TAG1-1 FAS AARS2 RMND1 MT-CYB

Gene list: Mitochondrial Diseases
